Organism: Arabidopsis thaliana
Source: Gene Ontology annotations
Aspect: biological process
Evidence codes: IBA biological aspect of ancestor

Genes annotated directly (1):
- PFD5 (prefoldin 5): involved in, IBA

GO term: RNA polymerase III assembly
The aggregation, arrangement and bonding together of a set of components to form the eukaryotic RNA polymerase III complex.
Identifier: GO:1990115
Synonyms: DNA-directed RNA polymerase III complex assembly; RNA Polymerase III complex assembly
Parent terms: is a protein-containing complex assembly
